Organism: Homo sapiens
Source: Orphanet rare diseases and associated genes

Associated genes (12):
- FGFR1 (fibroblast growth factor receptor 1): disease-causing germline mutation(s)
- PAX9 (paired box 9): disease-causing germline mutation(s)
- TGFA (transforming growth factor alpha): disease-causing germline mutation(s)
- LRP6 (LDL receptor related protein 6): disease-causing germline mutation(s) (loss of function), PMID:26387593
- MSX1 (msh homeobox 1): disease-causing germline mutation(s)
- WNT10A (Wnt family member 10A): disease-causing germline mutation(s)
- EDA (ectodysplasin A): disease-causing germline mutation(s)
- IRF6 (interferon regulatory factor 6): disease-causing germline mutation(s)
- GREM2 (gremlin 2, DAN family BMP antagonist): disease-causing germline mutation(s), PMID:26416033
- SUMO1 (small ubiquitin like modifier 1): candidate gene tested, (not yet assessed)
- WNT10B (Wnt family member 10B): disease-causing germline mutation(s), PMID:27321946
- EDARADD (EDAR associated via death domain): disease-causing germline mutation(s)

Disease: Oligodontia
Oligodontia is a rare developmental dental anomaly in humans characterized by the absence of six or more teeth.
Identifier: ORPHA:99798
Parent terms: is a Rare genetic odontal or periodontal disorder; is a Rare odontal or periodontal disorder
